negative regulation of single-species biofilm formation in or on host organism
Gallus gallus, Gene Ontology annotations

Any process that stops, prevents or reduces the frequency, rate or extent of single-species biofilm formation in or on host organism.

Identifier: GO:1900229
Synonyms: down regulation of single-species biofilm formation in or on host organism; down-regulation of single-species biofilm formation in or on host organism; downregulation of single-species biofilm formation in or on host organism
Parent terms: is a negative regulation of single-species biofilm formation; is a regulation of single-species biofilm formation in or on host organism
Regulates: negatively regulates single-species biofilm formation in or on host organism
Aspect: biological process
Evidence codes: IEA electronic annotation

Genes annotated directly (1):
- TF (transferrin (ovotransferrin)): involved in, IEA
